microRNA set: pyrimidine nucleoside catabolic process
Species: Homo sapiens
Database: miEAA, miRPathDB GO Biological process mature

microRNAs (1):
hsa-miR-3675-5p
